Organism: Rattus norvegicus
Source: Gene Ontology annotations
Aspect: biological process
Evidence codes: IBA biological aspect of ancestor

Genes annotated directly (1):
- Rnf207 (ring finger protein 207): involved in, IBA

Further genes annotated to more specific terms (1):
- Tbx2 (T-box transcription factor 2)

GO term: regulation of heart looping
Any process that modulates the frequency, rate or extent of heart looping.
Identifier: GO:1901207
Synonyms: regulation of cardiac looping
Parent terms: is a regulation of morphogenesis of an epithelium
Regulates: regulates heart looping
Child terms with annotated genes: negative regulation of heart looping (1)
